Compound: MONTELUKAST SODIUM
Species: Homo sapiens
Database: DSigDB
Evidence: text mining of abstracts

Genes named with it (1):
- IL13 (interleukin 13): PMID 22203119, 24131737, 22407900, 23440263, 24133311, 21439134
